Organism: Drosophila melanogaster
Source: Gene Ontology annotations
Aspect: molecular function
Evidence codes: IBA biological aspect of ancestor; IDA direct assay

Genes annotated directly (1):
- Fpps (Farnesyl pyrophosphate synthase): enables, IDA (part of trans, trans-farnesyl diphosphate biosynthetic process) PMID:17916506; IBA

GO term: (2E,6E)-farnesyl diphosphate synthase activity
Catalysis of the reaction: (2E)-geranyl diphosphate + isopentenyl diphosphate = (2E,6E)-farnesyl diphosphate + diphosphate.
Identifier: GO:0004337
Synonyms: farnesyl diphosphate synthase activity; farnesyl pyrophosphate synthetase activity; farnesyl-diphosphate synthase activity; geranyltranstransferase activity
Parent terms: is a prenyl diphosphate synthase activity
